Organism: Mus musculus
Source: Mouse Genome Informatics, Mammalian Phenotype annotations of single-gene genotypes

Genes whose perturbation gives this phenotype (39):
- 2310039L15Rik (RIKEN cDNA 2310039L15 gene): 2310039L15Rik<Tg(Prnp-SNCA*A53T)23Mkle>/2310039L15Rik<+> PMID:12084935
- Afg3l2 (AFG3-like AAA ATPase 2): Afg3l2<par>/Afg3l2<par> PMID:18337413; Afg3l2<Emv66>/Afg3l2<Emv66> PMID:18337413
- Aire (autoimmune regulator): Aire<tm1Mand>/Aire<+> PMID:22490868
- Aspa (aspartoacylase): Aspa<tm1a(EUCOMM)Wtsi>/Aspa<tm1a(EUCOMM)Wtsi> PMID:21625469
- Atp2b1 (ATPase, Ca++ transporting, plasma membrane 1): Atp2b1<Tg(Thy1-CHMP2B*)1Rene>/Atp2b1<+> PMID:27329763
- Cln6 (ceroid-lipofuscinosis, neuronal 6): Cln6<nclf>/Cln6<nclf> PMID:9600738
- Cln8 (CLN8 transmembrane ER and ERGIC protein): Cln8<mnd>/Cln8<mnd> PMID:7683855
- Clp1 (CLP1, cleavage and polyadenylation factor I subunit): Clp1<tm1.1Pngr>/Clp1<tm1.1Pngr> PMID:23474986
- Cth (cystathionine gamma lyase): Cth<tm1Iish>/Cth<tm1Iish> PMID:20566639
- Cx3cr1 (C-X3-C motif chemokine receptor 1): Cx3cr1<tm1Litt>/Cx3cr1<tm1Litt> PMID:16675847
- Dync1h1 (dynein cytoplasmic 1 heavy chain 1): Dync1h1<Cra1>/Dync1h1<Cra1> PMID:12730604; Dync1h1<Loa>/Dync1h1<Loa> PMID:12730604
- Egr2 (early growth response 2): Egr2<tm4Pch>/Egr2<tm4Pch> PMID:18524893
- Glb1 (galactosidase, beta 1): Glb1<tm1Jmat>/Glb1<tm1Jmat> PMID:9337086
- Hgs (HGF-regulated tyrosine kinase substrate): Hgs<tn>/Hgs<tn> PMID:6024256
- Htra2 (HtrA serine peptidase 2): Htra2<tm1.2Hohj>/Htra2<tm1.2Hohj> PMID:25531304
- Htt (huntingtin): Htt<tm6Mem>/Htt<tm8Mem> PMID:11709539
- Ltn1 (listerin E3 ubiquitin protein ligase 1): Ltn1<lister>/Ltn1<lister> PMID:19196968
- Mgat2 (mannoside acetylglucosaminyltransferase 2): Mgat2<tm1.1Jxm>/Mgat2<tm1.1Jxm> PMID:11805078
- Mpz (myelin protein zero): Mpz<tm1Msch>/Mpz<+> PMID:12616486
- Myd88 (myeloid differentiation primary response gene 88): Myd88<tm1.1Defr>/Myd88<tm1.1Defr> PMID:26136579
- Mymk (myomaker, myoblast fusion factor): Mymk<tm1e(KOMP)Wtsi>/Mymk<tm1e(KOMP)Wtsi> PMID:23868259
- Nfasc (neurofascin): Nfasc<tm1.1Brp>/Nfasc<tm1.1Brp> PMID:20188654
- Nmnat2 (nicotinamide nucleotide adenylyltransferase 2): Nmnat2<Gt(EUCE0262a08)Hmgu>/Nmnat2<Gt(EUCE0262a08)Hmgu> PMID:23082226; Nmnat2<Tn(sb-Tyr)2172.P9KK4BOve>/Nmnat2<Tn(sb-Tyr)2172.P9KK4BOve> PMID:23082226
- Pgap3 (post-GPI attachment to proteins 3): Pgap3<tm1.1Ymra>/Pgap3<tm1.1Ymra> PMID:22227195
- Plaa (phospholipase A2, activating protein): Plaa<em1Pmi>/Plaa<tm1(NCOM)Cmhd> PMID:28413018
- Plod1 (procollagen-lysine, 2-oxoglutarate 5-dioxygenase 1): Plod1<tm1Soin>/Plod1<tm1Soin> PMID:17197443
- Ptbp2 (polypyrimidine tract binding protein 2): Ptbp2<tm1.2Dblk>/Ptbp2<tm1.2Dblk> PMID:24448406
- Rnf220 (ring finger protein 220): Rnf220<em1.1Kust>/Rnf220<+> PMID:31291587
- Ryr1 (ryanodine receptor 1, skeletal muscle): Ryr1<tm1.1Dhm>/Ryr1<tm1.1Dhm> PMID:18003898
- Scarb2 (scavenger receptor class B, member 2): Scarb2<tm1Psa>/Scarb2<tm1Psa> PMID:25316793
- Scn8a (sodium channel, voltage-gated, type VIII, alpha): Scn8a<m10J>/Scn8a<m10J>; Scn8a<m11J>/Scn8a<m11J>
- Scyl1 (SCY1-like 1 (S. cerevisiae)): Scyl1<tm1.1Spel>/Scyl1<tm1.1Spel> PMID:29437892
- Slc19a3 (solute carrier family 19, member 3): Slc19a3<tm1.1Nwak>/Slc19a3<tm1.1Nwak> PMID:28665968; Slc19a3<tm1Said>/Slc19a3<tm1Said> PMID:28665968
- Sptbn4 (spectrin beta, non-erythrocytic 4): Sptbn4<qv>/Sptbn4<qv>
- Stac3 (SH3 and cysteine rich domain 3): Stac3<tm1a(KOMP)Wtsi>/Stac3<tm1a(KOMP)Wtsi> PMID:23818578
- Tbce (tubulin-specific chaperone E): Tbce<pmn>/Tbce<pmn> PMID:2022963
- Top2b (topoisomerase (DNA) II beta): Top2b<tm1Jcw>/Top2b<tm1Jcw> PMID:10615047
- Uchl1 (ubiquitin carboxy-terminal hydrolase L1): Uchl1<gad>/Uchl1<gad> PMID:11555633; Uchl1<gad-2J>/Uchl1<gad-2J>
- Usp14 (ubiquitin specific peptidase 14): Usp14<ax-J>/Usp14<ax-J> PMID:5855800

Further genes annotated to more specific terms (82):
- Cfh (complement component factor h)
- Zic2 (zinc finger protein of the cerebellum 2)
- Psap (prosaposin)
- Tardbp (TAR DNA binding protein)
- Nkx6-1 (NK6 homeobox 1)
- Plp1 (proteolipid protein (myelin) 1)
- Coq9 (coenzyme Q9)
- Rora (RAR-related orphan receptor alpha)
- Tacc3 (transforming, acidic coiled-coil containing protein 3)
- Map1b (microtubule-associated protein 1B)
- Hoxb2 (homeobox B2)
- L1cam (L1 cell adhesion molecule)
- Ndrg1 (N-myc downstream regulated gene 1)
- Gulo (gulonolactone (L-) oxidase)
- Ugt8a (UDP galactosyltransferase 8A)
- Mapk6 (mitogen-activated protein kinase 6)
- Mtarc2 (mitochondrial amidoxime reducing component 2)
- Ggt1 (gamma-glutamyltransferase 1)
- Hat1 (histone aminotransferase 1)
- Pex10 (peroxisomal biogenesis factor 10)
- Cycs (cytochrome c, somatic)
- Mcoln1 (mucolipin 1)
- Atp7a (ATPase, copper transporting, alpha polypeptide)
- Ighmbp2 (immunoglobulin mu DNA binding protein 2)
- Twsg1 (twisted gastrulation BMP signaling modulator 1)
- lz (lizard)
- Il36g (interleukin 36G)
- Galc (galactosylceramidase)
- Chat (choline O-acetyltransferase)
- Col1a1 (collagen, type I, alpha 1)
- Chrng (cholinergic receptor, nicotinic, gamma polypeptide)
- Cacna2d2 (calcium channel, voltage-dependent, alpha 2/delta subunit 2)
- Mdga2 (MAM domain containing glycosylphosphatidylinositol anchor 2)
- Grid2 (glutamate receptor, ionotropic, delta 2)
- Ankfy1 (ankyrin repeat and FYVE domain containing 1)
- Lbx1 (ladybird homeobox 1)
- Pcdha9 (protocadherin alpha 9)
- Myh4 (myosin, heavy polypeptide 4, skeletal muscle)
- Vps54 (VPS54 GARP complex subunit)
- Atp1a3 (ATPase, Na+/K+ transporting, alpha 3 polypeptide)
- Lama2 (laminin, alpha 2)
- Kif1a (kinesin family member 1A)
- Litaf (LPS-induced TN factor)
- Hoxa1 (homeobox A1)
- Gpr161 (G protein-coupled receptor 161)
- Btd (biotinidase)
- Chrna1 (cholinergic receptor nicotinic alpha 1 subunit)
- Mtm1 (X-linked myotubular myopathy gene 1)
- Tenm4 (teneurin transmembrane protein 4)
- Cnp (2',3'-cyclic nucleotide 3' phosphodiesterase)
- Ifit2 (interferon-induced protein with tetratricopeptide repeats 2)
- Fa2h (fatty acid 2-hydroxylase)
- Tnf (tumor necrosis factor)
- Noto (notochord homeobox)
- Mbp (myelin basic protein)
- Kcnj10 (potassium inwardly-rectifying channel, subfamily J, member 10)
- Gaa (glucosidase, alpha, acid)
- Hoxb1 (homeobox B1)
- Cd86 (CD86 antigen)
- Cdkn2a (cyclin dependent kinase inhibitor 2A)
- Suz12 (SUZ12 polycomb repressive complex 2 subunit)
- Ltbp3 (latent transforming growth factor beta binding protein 3)
- sno (snubnose)
- inad
- Psen1 (presenilin 1)
- Pmp22 (peripheral myelin protein 22)
- Vegfa (vascular endothelial growth factor A)
- Pla2g6 (phospholipase A2, group VI)
- Epg5 (ectopic P-granules 5 autophagy tethering factor)
- Hexb (hexosaminidase B)
- Atp1b2 (ATPase, Na+/K+ transporting, beta 2 polypeptide)
- Ppt1 (palmitoyl-protein thioesterase 1)
- Fkbp8 (FK506 binding protein 8)
- aspb
- Dbnl (drebrin-like)
- Cacna1a (calcium channel, voltage-dependent, P/Q type, alpha 1A subunit)
- Dll3 (delta like canonical Notch ligand 3)
- Gbe1 (1,4-alpha-glucan branching enzyme 1)
- Nr1h2 (nuclear receptor subfamily 1, group H, member 2)
- Wnt3a (WNT family member 3A)
- gnd (generalized neuroaxonal dystrophy)
- Clcn1 (chloride channel, voltage-sensitive 1)

Phenotype: paralysis
severe or complete loss of power of voluntary movement in a muscle through injury or disease of its nerve supply
Identifier: MP:0000753
Parent terms: is a abnormal voluntary movement
Child terms with annotated genes: carpoptosis (4); limb paralysis (83); facial paralysis (3); hemiplegia (3)
